Organism: Homo sapiens
Source: Probes & Drugs

Targets (13):
- CACNA1B (calcium voltage-gated channel subunit alpha1 B): biochemical pActivity 5.22
- APBA1 (amyloid beta precursor protein binding family A member 1): biochemical pActivity 5.22
- TGR: biochemical pActivity 5.0
- GAA (alpha glucosidase): biochemical pActivity 4.45
- MAPT (microtubule associated protein tau): biochemical pActivity 4.5
- ALDH1A1 (aldehyde dehydrogenase 1 family member A1): biochemical pActivity 5.05
- HPGD (15-hydroxyprostaglandin dehydrogenase): biochemical pActivity 5.0
- ALOX15 (arachidonate 15-lipoxygenase): biochemical pActivity 5.5
- KDM4E (lysine demethylase 4E): biochemical pActivity 4.45
- HSD17B10 (hydroxysteroid 17-beta dehydrogenase 10): biochemical pActivity 5.05
- FFP: biochemical pActivity 5.5
- FTL (ferritin light chain): biochemical pActivity 4.35
- FBXO3 (F-box protein 3): biochemical pActivity 5.8

Compound: PD226154
